progressive myoclonic epilepsy with dystonia
Homo sapiens, GenCC gene-disease validity submissions

Identifier: MONDO:0018126

Genes (1):
- TBC1D24 (TBC1 domain family member 24): supportive (autosomal recessive, Orphanet) PMID:21087195 PMID:23343562
